abnormal somatotroph morphology
Mus musculus (genes given as human orthologs), Harmonizome dataset MPO Gene-Phenotype Associations

any structural anomaly of an acidophilic cell of the anterior pituitary that produces growth hormone, somatotropin (Mammalian Phenotype Ontology, MP_0008322)

Link: http://www.informatics.jax.org/searches/Phat.cgi?id=MP:0008322
Set type: phenotype
Association: gene-phenotype associations from phenotyping studies of knockout mice
Measurement: association by various assays depending on phenotype

Genes (19):
- KL (klotho)
- PITX2 (paired like homeodomain 2)
- CGA (glycoprotein hormones, alpha polypeptide)
- DMD (dystrophin)
- GHRHR (growth hormone releasing hormone receptor)
- PAX8 (paired box 8)
- ANXA1 (annexin A1)
- DRD2 (dopamine receptor D2)
- SOX2 (SRY-box transcription factor 2)
- POU1F1 (POU class 1 homeobox 1)
- SMPD3 (sphingomyelin phosphodiesterase 3)
- INSM1 (INSM transcriptional repressor 1)
- EGR1 (early growth response 1)
- PROP1 (PROP paired-like homeobox 1)
- CSHL1 (chorionic somatomammotropin hormone like 1)
- LHX3 (LIM homeobox 3)
- WNT4 (Wnt family member 4)
- GSX1 (GS homeobox 1)
- SLC6A3 (solute carrier family 6 member 3)
